Organism: Mus musculus
Source: Mouse Genome Informatics, Mammalian Phenotype annotations of single-gene genotypes

Genes whose perturbation gives this phenotype (1):
- Col2a1 (collagen, type II, alpha 1): Col2a1<tm1(SOX9)Crm>/Col2a1<+> PMID:15132997

Phenotype: radius hypoplasia
decrease in the number of normal cells in normal arrangement in the radius, typically resulting in decreased size
Identifier: MP:0004356
Synonyms: hypoplastic radius
Parent terms: is a decreased radius size
